# ZNF341 (zinc finger protein 341)

Organism: Homo sapiens
Source: DoRothEA, low-confidence levels D and E
Confidence scale: A (highest, curated) to E (lowest, predicted from motifs or co-expression)

Confidence E, positive mode of regulation (861):
RFX7 STK11IP DYNC2I2 MEX3B PACC1 ANKDD1B FAAP100 GDPD3 L3MBTL2 LARS2 RBCK1 DSCAML1 ARMC5 ADPRS TCOF1 RRP1 PDE2A SLC15A2 LDLRAP1 UBE2O ARID2 C19orf25 NXT2 MAD1L1 STON1
TADA3 ST8SIA4 UNK ZNF862 USP21 MAX GABRA2 LZTR1 LRRC14 RFNG LLGL1 CHTF8 ASH1L CEP89 RGS17 SCAMP4 IQUB RPS6KA2 EFS RCOR2 GPC4 GNL3L CDK20 DENND4B IRF4
SYNE1 SLC9A2 ZNF664 PUS1 ADCK5 BGLAP CNOT3 FAM151B RECQL4 SNRNP25 CDK2AP2 PTH1R KCNK1 KLHL17 MYLK SLITRK2 VILL ELF4 NOL12 FKBP4 GEMIN7 GNAS CARS2 UBQLN4 PRAME
HDAC1 ARHGAP21 SAMD1 ARAP1 GALE CRYBG3 METTL25B RNF207 KCNV1 BRI3BP SLC29A4 LRRC19 NDUFAF8 INS-IGF2 HEATR6 CCDC136 ATP13A2 SNX16 MRPL27 CHMP7 PAQR6 DISC1 FOCAD NID1 ZFYVE19
EIF3J KLF6 PRORP APCDD1 TIMELESS BMERB1 LAMTOR2 PDE9A F2R ARFRP1 PHETA1 RBPMS GGCX NCLN CLEC16A ZNF768 GMFG SCRIB CAPN1 ZGLP1 DFFB RPUSD3 CARD9 ZNF775 PSD4
DUSP1 AUP1 CPZ DHCR7 FLAD1 POMC FAM174C NFKB2 VARS2 OR1J2 PLEKHG3 ITFG2 HGH1 UNC119 ZNF785 CTBP1 PTPA CEP57 SNPH PSMD9 SCAMP2 PAN3 BEGAIN CCDC167 MYO18A
MSI1 CCDC22 DNAJC9 UPF2 FKBP3 ESRRG MRPL53 TMEM240 AAAS DNAJC17 PPCDC XKR8 DOLPP1 ZDHHC18 MRC2 WDR90 PYCR2 TCF4 SHARPIN TMEM201 POMT2 FBXL19 TMEM39B FBXL6 GPX2
MAEA CHTOP MEIS2 CRELD2 NMT1 SLC35B2 STX1A PTPN18 TONSL CUL3 PFAS PRSS50 NDOR1 NFYC ANAPC7 ZC3H4 FIGNL1 PNPLA6 PARP10 PEX6 STK32A LRWD1 DENND3 GSE1 RFXANK
ABCB9 DDX56 STX10 ELMOD3 YTHDF3 SCML1 ANKRD13D TMEM218 UCKL1 DHX34 WWP2 ST3GAL2 ATXN7L2 GMPPA TAF5 MSRB2 PPP2R2B ZSCAN22 HDHD5 VPS37C RABEP2 THAP8 ATP13A1 DNASE1L2 TMEM161A
SLC25A39 ZNF524 SALL3 PPP1R16A GAS2L1 ATXN7L1 KCNIP2 TCL1B SDF2 TRIM5 CCDC137 COL6A1 INHA CDH11 CNPY4 POLR2H DYNLL1 GMEB1 FOS NAIF1 FIZ1 TRAF2 INTS9 SOX14 UBQLNL
ST3GAL6 MAP2K2 TRMT1 SHKBP1 MARCHF11 MAP3K15 TSNAXIP1 SH2B1 OLFM1 TMEM129 HINFP BOP1 SUFU LSM5 DGKZ ATPAF2 MARK2 NSD1 CCT6B DTYMK PLCB3 FDX2 ALKAL2 DACT1 TRADD
TTC5 SUGP1 ABCB8 DYNLL2 MRPL48 TRHDE CLMP RPS6KA4 MAN1A2 TNS2 FZD4 CACNB3 ABCB6 USP25 RCE1 AKR1A1 JAKMIP2 MAOA HDDC2 UBE2D3 KDM8 FOXL2 FANCG MED16 MXI1
GPR137 PTPN23 FBXL20 STAT6 CACYBP SPOUT1 SLC17A7 C11orf98 NIPA1 FLRT1 SFTA3 EPS15L1 U2AF2 IFNLR1 ZBTB12 MDGA1 P3H4 ASCC1 MSI2 SPATA33 FAM76B ZNF320 MTHFSD GADD45B ANAPC4
SLC27A5 SMG9 MZF1 WRNIP1 FASTKD1 SIDT2 CDK10 RITA1 XXYLT1 C19orf44 C1orf53 LSM7 RBM23 TARBP2 SLC5A6 KYAT1 ZFP64 CYB561A3 POP5 SLC8A2 UBTF PLCB1 CD99L2 RAD52 PRIM2
PIGV CDK5 SPIN1 FARSB BRINP1 CFAP206 CSKMT VPS37A CCDC92 DNASE1 SLX4 CUL7 HP1BP3 CAD CNOT4 DNASE1L1 TECPR1 ATXN2L LENG1 ABCC5 NCDN PBX2 CARD8 TMEM79 SOX10
AP5S1 VAV1 TCHP METAP1 MMD AEBP1 PLOD3 BANP GALNS PDRG1 TBC1D9B TAOK2 PAX2 CUL4B TSHZ3 THRA STAU2 LYL1 DPM2 UCMA ADCK1 FBXW5 HYAL3 TBC1D13 BRICD5
PTPN4 ARID1A YIF1B KCTD17 CYB561D1 GAS6 DPP8 REG1B ALOX12B TSPOAP1 PHACTR3 STPG1 GNB1L RBM4B HS3ST1 PPFIA3 CNOT12 VRK3 ARHGEF11 HEMK1 GTF3C1 KDM3B PPID FBXW9 RFX3
ATPSCKMT DHODH OMA1 MMACHC FXR1 TRAPPC12 ZDHHC16 RPS6KA5 ZNF70 CRLF2 CLCNKA CENPC GNE GABRB3 DGKQ DPP9 RCCD1 CIAO3 FOXP1 ANKS3 SOX5 UBE2R2 RTN1 ACIN1 THADA
PSD2 CAMKK2 CSK VPS53 C5orf47 FBF1 ZNF462 ALDH16A1 TRIM68 SCAF11 KCNB2 RAB5IF C2 ITPR2 SETD4 NECAB2 COG4 KPTN KCNB1 FKBP5 NCR2 HLA-F PIAS4 CLOCK MT3
EML2 EHMT2 TNS1 BAZ2A ZNF692 RPS6KA3 HSD17B1 NAGK ATP5MC2 INTS1 ISOC2 IRF7 ZFP91 WRAP73 LHX4 GINM1 TYSND1 SPMIP2 JPH4 PPP1R37 TMEM101 JRK CCDC61 SLC38A10 ZCCHC12
PRSS45P TAF4 ZNF74 BCS1L C3orf62 HYAL1 CEP250 CAPN15 ZNF511 ALG12 DGCR8 GATD1 RECQL5 GFRA2 CHST3 CPT1C CNTNAP2 DCPS ECE2 SNX11 HAPSTR1 NFE2L1 DPAGT1 DNAJB2 BRF1
SH3BP5L MRM1 SIRT4 TSLIG3C INTS15 ZNF691 STON1-GTF2A1L ZNF576 MAZ PHPT1 JOSD2 THOP1 FGD1 PARD3B SLC35D4 CORO2B TSPAN17 ZNRF3 SIRT6 LRRC45 LIMK1 DDI2 GALNT7 GOLGA3 DCTN1
STK3 TRPC3 CDHR3 PTMA NFIX SURF1 POU2F2 METTL13 HK1 COLGALT1 NOL4L IGF2 RPS26 PYGO2 PSPN RPAP1 SMARCAL1 PCNT JARID2 NSMF SPR ATP6V0A4 ZDHHC8 CFDP1 ZNF280C
PTPRT MEF2B PLXNB2 UBE2J2 SEZ6 CDC40 PLXNA1 MAGI3 DUS2 PRPS2 ARMC6 SLC23A3 ZNF148 GTPBP6 SLC12A9 UBA1 FKBP2 CABIN1 SH2D3C CTU1 LMAN2L INTS7 BANF1 RARG PCGF1
LY6G5C DLK2 LSM2 ZNF653 ZFAT NUP62 GPRIN2 SCAP DEF8 FARP1 CAPN10 MYPOP SYT3 MBD3 SSNA1 TLR5 STYXL1 POLD2 RSPH6A ENTPD6 GPER1 ZNF205 RFLNA PIM3 LYG1
RNF182 FOXL2NB AP4B1 TMEM250 ABCC10 CAMK1D AGPAT1 PRLH SIRT7 LMAN1 UBAP1 PSMG3 NMNAT1 SOCS2 PRM3 POGLUT2 ZMIZ1 CCL20 DCAF5 CPAP FBXO36 OBSL1 MRPL52 HNF4A ENTREP3
ARMC7 SMUG1 PLPP2 SLIT1 TRAIP H3-3A ATXN7L3 CPEB3 HTR1E CRB2 GPR162 FAM50A NKX2-1 LEF1 RIPOR1 CDV3 GPR78 MEN1 QRICH2 TMCO6 SMG7 TRIM41 B3GAT3 ANO8 PALM2AKAP2
MLST8 CLASRP ARL6IP4 CHRD MTG2 PARD3 AVL9 PTOV1 PRRG3 FNTB ACAD10 HDAC10 VMA12 SUCLG1 MAMDC4 MRPS5 CCDC97 TRIM27 ZFTRAF1 MON1A OGG1 ELP6 ALX4 TACC3 NELFB
AMPH THAP1 NEURL1 NUTF2 PRELP USE1 EED NPRL3 COL6A3 LIME1 TBC1D10B APBA3 ZNF786 CTNS SARS2 PBX1 NDRG3 GABBR1 SLC13A4 USF2 MFSD12 TRIM21 MTRF1 TBX6 LPXN
C1RL KRT10-AS1 VPS45 UST MED11 AARS2 ANO7 HNRNPF GSDMD CAMK2N1 WRAP53 GTF3C5 TJP3 NHSL2 KIAA0930 SLC75A1 PPP2R3B CD200 CHD1 MED13L PLP1 MAPK12 AHSA1 REXO4 TRIM65
C8orf58 SBDS RBM14 SNRNP35 ASPSCR1 POLDIP3 KCNK2 ST3GAL1 ARMH3 AEBP2 EPS8L2 ACAP3 TUBB HDGF TUBA1C C2CD2L SEMA4F ENTR1 ERCC2 KDM3A KLF4 ZFHX2 EDC3 AIFM3 NVL
CALCB CPSF7 RNF167 CNOT7 CCM2 FAM222B C2orf42 MAML3 HIVEP1 C2CD3 STIP1 SLC38A12 ANKRD12 AP3D1 FCSK KLF7 LAGE3 BACC1 SAC3D1 METTL4 RGS14 LZTS3 DVL1 EXOC3L1 RANGAP1
RNASEH2A C19orf73 ADD2 PAK4 MPP3 GDF11 SYNDIG1 TSEN54 RABEPK STK25 SLC26A6 PGBD2 VWA5B1 FASTK RUFY1 WNT7A TRAPPC14 DBF4B PSPH SURF2 HAUS5 NCK2 ZNF414 RABIF SPRYD3
VIPAS39 UQCC2 CACNB2 SPTBN1 PHF14 GGA1 CXXC1 E2F4 ZFP41 ATP8B2 SERP1 INTS8 VPS8 KAZN SRRM5 RSBN1L ACSF3 MUS81 LMNB2 ADAP1 UPF1 CD55 COPS7A SGCB SMG5
SPRN HCN3 LIMS2 IPO13 CD34 RBM10 PREB MAGED1 IL1RAPL1 CCDC142 TOMM20
